GO term: regulation of pectin biosynthetic process
Species: Arabidopsis thaliana
Database: Gene Ontology annotations
Description: Any process that modulates the frequency, rate or extent of pectin biosynthetic process.
Identifier: GO:1900030
Synonyms: regulation of pectin anabolism; regulation of pectin biosynthesis; regulation of pectin formation; regulation of pectin synthesis
Parent terms: is a regulation of polysaccharide biosynthetic process
Regulates: regulates pectin biosynthetic process
Aspect: biological process
Evidence codes: IGI genetic interaction; IMP mutant phenotype

Genes annotated directly (2):
- AT1G44830 (Integrase-type DNA-binding superfamily protein): acts upstream of or within, IMP PMID:22160296
- AT2G28315 (Nucleotide/sugar transporter family protein): acts upstream of or within, IGI with AT1G06890, AT2G30460 PMID:29300997
